Gene list: protein localization to plasma membrane (GO:0072659)
Species: Danio rerio
Database: FishEnrichr library GO Biological Process GeneRIF
Set type: genes linked to the term through PubMed papers that mention both

Genes (17):
per1b, cry1b, wwtr1, olfm1b, opn4.1, stac3, opn4a, crb3a, nr3c1, 192346, rab8a, cc2d2a, crb2b, cdh5, net1, crb2a, olfm1a
